Organism: Mus musculus
Source: miEAA, miRTarBase mature

microRNAs (1):
- mmu-miR-3470a

microRNA set: Ikbip
